# Selegiline

Organism: Homo sapiens
Source: Harmonizome dataset CTD Gene-Chemical Interactions
Set type: chemical
Association: gene-chemical associations by manual literature curation
Measurement: association by literature curation

Genes (22):
- BAX (BCL2 associated X, apoptosis regulator)
- MYC (MYC proto-oncogene, bHLH transcription factor)
- PARP1 (poly(ADP-ribose) polymerase 1)
- AIFM1 (apoptosis inducing factor mitochondria associated 1)
- TH (tyrosine hydroxylase)
- CYP1A2 (cytochrome P450 family 1 subfamily A member 2)
- MAPK3 (mitogen-activated protein kinase 3)
- NQO1 (NAD(P)H quinone dehydrogenase 1)
- MAPK1 (mitogen-activated protein kinase 1)
- CAT (catalase)
- SNCA (synuclein alpha)
- SLC22A2 (solute carrier family 22 member 2)
- JUN (Jun proto-oncogene, AP-1 transcription factor subunit)
- CYCS (cytochrome c, somatic)
- CASP3 (caspase 3)
- GAPDH (glyceraldehyde-3-phosphate dehydrogenase)
- AKT1 (AKT serine/threonine kinase 1)
- BCL2 (BCL2 apoptosis regulator)
- NFE2L2 (NFE2 like bZIP transcription factor 2)
- PRKN (parkin RBR E3 ubiquitin protein ligase)
- MAOB (monoamine oxidase B)
- TXN (thioredoxin)

Link: http://ctdbase.org/detail.go?type=chem&acc=D012642
